# glycoside biosynthetic process (GO:0016138)

Organism: Caenorhabditis elegans
Source: WormEnrichr library Coexpression Predicted GO Biological Process 2018
Set type: genes predicted for the term from their co-expression with genes already linked to it

Genes (199):
aagr-1, aagr-2, aat-4, abhd-3.2, abt-4, AC3.5, acaa-2, acl-7, acox-1.1, acox-1.2, acox-1.4, acox-1.6, acox-3, acs-1, act-5, adt-2, ahcy-1, alp-1, amt-4, apy-1, asb-2, asg-2, asp-2, asp-3, asp-5,
atad-3, B0303.11, B0395.3, bar-1, bas-1, bcat-1, bckd-1B, bli-3, C01B10.3, C05C8.7, C14H10.3, C18B2.5, C26B9.5, C31H5.6, C38H2.2, C45E5.1, catp-5, catp-7, cept-1, cnnm-2, col-128, cpna-1, cpr-5, cpt-2, cpt-5,
cpz-1, cpz-2, csq-1, ctl-2, ctsa-1.1, ctsa-2, ctsa-3.1, cyc-1, cyp-35A2, daf-22, daf-9, dhcr-24, dhs-28, dpy-13, dpy-4, dpy-5, dpy-8, dpyd-1, ech-4, ech-5, eelo-2, elo-1, elo-2, elo-3, elo-5,
elo-6, erm-1, etfa-1, F09E5.3, F32H5.1, F35C8.5, F56F10.1, fbl-1, fce-1, fozi-1, fshr-1, fut-8, gas-1, gba-1, gcp-2.1, gly-5, gob-1, gon-1, got-1.2, gpd-2, grd-5, gsnl-1, gta-1, gtl-1, haao-1,
hacl-1, haf-4, haf-9, him-4, hpd-1, hphd-1, hyl-2, inx-16, itr-1, K02F3.2, K12H4.7, kat-1, kcc-1, klf-1, kynu-1, ldp-1, let-754, lev-11, lon-3, lonp-2, ltah-1.2, mans-2, maoc-1, mdh-1, mlc-1,
mppa-1, mrp-3, mxl-3, nas-37, nduf-9, nekl-3, nep-2, nhr-80, nhx-2, nhx-8, nhx-9, nkb-3, nspg-6, nuo-5, oatr-1, pbo-4, pcp-1, pcp-2, pcp-3, pcp-4, pept-1, pgp-3, pmt-1, pmt-2, prdh-1,
prx-11, prx-13, ptr-1, ptr-18, R07E3.1, R09F10.1, R102.4, rhr-1, rol-6, rpl-6, rpsa-1, sdha-1, slc-36.2, sma-5, smp-2, spl-1, sptl-1, sqt-1, sqt-2, srdh-1, srf-3, strt-10, T04B8.5, T16G12.1, tdo-2,
tmem-135, tnt-2, tpi-1, trak-1, tufm-1, unc-27, unc-52, unc-54, vha-12, vha-16, vha-20, vha-4, vha-5, vha-6, Y16B4A.2, Y32F6A.4, Y32F6B.1, Y38F2AR.12, Y47G6A.19, Y7A5A.1, ZC434.9, zip-3, zipt-13, zipt-2.1
